GO term: regulation of fibroblast growth factor receptor signaling pathway
Species: Canis lupus familiaris
Database: Gene Ontology annotations
Description: Any process that modulates the frequency, rate or extent of fibroblast growth factor receptor signaling pathway activity.
Identifier: GO:0040036
Synonyms: regulation of FGF receptor signaling pathway; regulation of FGF receptor signalling pathway; regulation of FGFR signaling pathway
Parent terms: is a regulation of signal transduction; is a regulation of cellular response to growth factor stimulus
Regulates: regulates fibroblast growth factor receptor signaling pathway
Child terms with annotated genes: negative regulation of fibroblast growth factor receptor signaling pathway (10); positive regulation of fibroblast growth factor receptor signaling pathway (2)
Aspect: biological process
Evidence codes: IEA electronic annotation

Genes annotated directly (2):
- LRIT3 (leucine rich repeat, Ig-like and transmembrane domains 3): involved in, IEA
- NOG (noggin): involved in, IEA

Further genes annotated to more specific terms (12):
CREB3L1 DSTYK GPC1 PRKD2 SHISA2 SPRY1 SPRY2 SPRY3 SPRY4 SULF1 SULF2 THBS1
